Organism: Homo sapiens
Source: Harmonizome dataset GO Biological Process Annotations
Set type: biological process
Association: gene-biological process associations from curated gene annotations
Measurement: association by literature curation

Genes (19):
- TGFB1 (transforming growth factor beta 1)
- THBS1 (thrombospondin 1)
- DMTN (dematin actin binding protein)
- ARHGAP4 (Rho GTPase activating protein 4)
- HAS1 (hyaluronan synthase 1)
- BAG4 (BAG cochaperone 4)
- GNA12 (G protein subunit alpha 12)
- ITGB1BP1 (integrin subunit beta 1 binding protein 1)
- PRR5L (proline rich 5 like)
- FER (FER tyrosine kinase)
- ARHGEF7 (Rho guanine nucleotide exchange factor 7)
- PRKCE (protein kinase C epsilon)
- WDPCP (WD repeat containing planar cell polarity effector)
- DDR2 (discoidin domain receptor tyrosine kinase 2)
- FGF2 (fibroblast growth factor 2)
- HYAL2 (hyaluronidase 2)
- UTS2 (urotensin 2)
- BRAF (B-Raf proto-oncogene, serine/threonine kinase)
- RFFL (ring finger and FYVE like domain containing E3 ubiquitin protein ligase)

Gene list: regulation of fibroblast migration
Any process that modulates the rate, frequency or extent of fibroblast cell migration. Fibroblast cell migration is accomplished by extension and retraction of a pseudopodium. (Gene Ontology, GO_0010762)
Link: http://amigo.geneontology.org/amigo/term/GO:0010762
